Organism: Homo sapiens
Source: Harmonizome dataset Phosphosite Textmining Biological Term Annotations
Set type: biological term
Association: protein-biological term associations by occurrence of biological term in abstracts of publications describing phosphosite on protein
Measurement: association by text-mining

Genes (192):
MEF2A, H2AX, CDKN1B, BBC3, TAOK2, RIGI, IKBKB, PAK2, PDGFRB, AGAP2, MAPK8, MAPK7, MAP2K4, NOL3, PRKACA, CDK1, JUNB, NBN, RPS6KB1, POLR2A, MMP14, CFLAR, PRKN, RELA, PRKCD,
DAPK1, MCL1, RPS6, LATS2, FOXO4, AKT2, PEA15, RAC1, RAPGEF1, CAV1, PLCB3, DAP3, YWHAZ, ATF2, PIK3R1, CCAR1, CASP2, MAP3K5, NOS3, LCK, GJA8, PSEN1, RB1, FADD, BCL2L11,
PTK2B, GSK3A, H2BC3, SHC1, FAS, CASP8, PA2G4, CDKN1A, CHUK, CASP9, MAPK1, PPP2CA, APAF1, IFIH1, XIAP, ATM, IRS1, PXN, RYR2, STAT3, STAT1, SNCA, PTPN11, CASP3, HSPB1,
CLDN7, PRKAA1, XRCC4, PRKDC, EIF2S1, SATB1, MAPT, STK3, PRKCZ, CDC25C, IL16, HDAC4, PPP3CA, TARDBP, TRPM7, YWHAB, RPS6KA1, YES1, CTNNB1, IKBKG, MTOR, HTT, NFKBIA, YWHAH, CREB1,
PTK2, MKNK1, FOXO3, RPS6KA3, APP, MAX, EIF4EBP1, PDE4A, PDPK1, GSK3B, CYCS, PSEN2, CDK2, CAMK2A, AKT3, FYN, CEBPB, TP73, STYK1, CAMK1, GYS1, BAD, CAMK2B, PLN, PRL,
STMN1, MAP2K1, NTRK1, MDM2, CHEK1, JUN, SLC8A1, CHEK2, RAD51, MAPK3, PHGDH, EGFR, AKT1, PLSCR1, CASP6, BIRC5, MAPK9, STAT5A, ZYX, FOXO1, PLSCR3, SNRNP70, PPP1CA, MEF2C, PTEN,
CARD11, SRC, ADD1, RTN4, H3C1, MAP2K3, RAF1, ACIN1, MYC, STK4, BID, NPM1, MAP2K2, HSPB6, TP53, HCN2, MYL12B, CDC25A, BUB3, ATF1, MET, STRAP, BCL2L1, HSP90AA1, VDAC1,
MAPK14, BCL2, DLG4, RHO, KRT18, TFRC, BCL10, YY1, MAP3K11, AKT1S1, KCNIP3, BAK1, CRYAB, MAPK10, GMNN, IGF1R, ITPR1

Gene set: caspases
